Organism: Saccharomyces cerevisiae S288C
Source: Gene Ontology annotations
Aspect: cellular component
Further genes annotated only to more specific terms: 724
Evidence codes: IEA electronic annotation

Genes annotated directly: located in, IEA (8):
RPA135, RFA3, SIR2, HST1, NOB1, PUS1, NSI1, REB1

GO term: nuclear lumen
The volume enclosed by the nuclear inner membrane.
Identifier: GO:0031981
Parent terms: is a intracellular organelle lumen; part of nucleus
Child terms with annotated genes: nuclear exosome (RNase complex) (12); nuclear chromosome (163); nucleoplasm (301); nucleolus (388); nuclear matrix (3); nuclear periphery (57)
